polyamine metabolic process
Schizosaccharomyces pombe, Gene Ontology annotations

The chemical reactions and pathways involving polyamines, any organic compound containing two or more amino groups.

Identifier: GO:0006595
Synonyms: polyamine metabolism
Parent terms: is a biogenic amine metabolic process
Child terms with annotated genes: polyamine biosynthetic process (5); polyamine catabolic process (2); spermine metabolic process (2); spermidine metabolic process (3); putrescine metabolic process (4)
Aspect: biological process
Evidence codes: IEA electronic annotation

Genes annotated directly (1):
- srm1 (spermidine synthase): involved in, IEA

Further genes annotated to more specific terms (7):
atd2 dys1 spe1 spe2 SPOM_SPAC1002.07C SPOM_SPAC11D3.09 SPOM_SPAPB24D3.03
